# body width variant WBPhenotype:0001727

Organism: Caenorhabditis elegans
Source: WormEnrichr library Phenotypes WormBase 2018
Set type: genes associated with a phenotype

Genes (14):
- adt-2 (A disintegrin and metalloproteinase with thrombospondin motifs adt-2;Peptidase M12B domain-containing protein)
- dhhc-13 (Palmitoyltransferase)
- dhhc-9 (Palmitoyltransferase)
- dpy-20 (Protein dumpy-20)
- egl-14
- egl-28
- egl-31
- pkc-1 (Protein kinase C;Protein kinase C-like 1B)
- spe-10 (Palmitoyltransferase spe-10)
- unc-1 (Band 7 domain-containing protein;Protein unc-1)
- unc-3 (Transcription factor unc-3)
- unc-31 (Calcium-dependent secretion activator)
- unc-4 (Homeobox protein unc-4)
- unc-7 (Innexin;Innexin unc-7)
